Organism: Mus musculus
Source: UniBind robust binding sites (part 2 of 3)
Method: ChIP-seq peaks with a well-placed motif match, within 1000 bases of a transcription start site; from most of the collection's experiments

Genes with a site, most supported first, continued:
Tlr9, Dcaf1, Epm2aip1, Glb1, Tmppe, Rpsa, Abhd5, Gm47136, Rpgr, Mid1ip1, Mir5617, Elf4, Mospd1, Fam3a, Dmd, Pola1, Yipf6, Ercc6l, Jpx, ENSMUSG00000099189, Pgk1, P2ry10b, Mir361, Gla, Hnrnph2,
Acsl4, Huwe1, Hccs, Cpa6, Gm7568, Gm19028, ENSMUSG00000102650, Snord89, Ercc5, Stat4, Nab1, Gm18800, Mob4, 1700066M21Rik, 4930558J18Rik, Aox4, Gm29596, Nop58, Gm37977, Cyp20a1, ENSMUSG00000103822, Cd28, Ctla4, ENSMUSG00000089546, Ccnyl1,
2810408I11Rik, Xrcc5, Zfp142, Bcs1l, Atg16l1, Ugt1a6a, Glrp1, Gm19085, Or6b2, Dusp28, 4930440C22Rik, Macir, Vps4b, Gm38212, Dsel, Gm28189, Gpr39, Gm29427, Il10, Elk4, Atp2b4, Ube2t, Ptpn7, Elf3, Shisa4,
Gm26979, ENSMUSG00000088564, Gm28501, Glrx2, Ptgs2, Ptgs2os, Colgalt2, Smg7, Lamc2, Stx6, Soat1, Sec16b, Gm37052, Gpr161, Gm18407, ENSMUSG00000094394, Hsd17b7, 3110045C21Rik, Cd244a, Slamf9, Apcs, Zbtb18, Gm26801, ENSMUSG00000096474, Mir6904,
Atf3, Gm38322, Zc3h12d, Mir5104, Rab32, Gm24343, Gm48844, Gm48189, Gm33728, ENSMUSG00000097107, Epb41l2, Gm47867, Cep57l1, Sesn1, ENSMUSG00000111131, Ostm1, Qrsl1, Rtn4ip1, Crybg1, ENSMUSG00000075162, Lilrb4a, Man1a, Gm16998, Hsf2, 4930467K11Rik,
P4ha1, ENSMUSG00000091184, Sgpl1, Prf1, Ppa1, Tysnd1, Ddx50, Gm32255, Gm32515, Cabcoco1, Cisd1, Ggt1, Sumo3, Gm49325, Trappc10, Cstb, ENSMUSG00000095615, Atp5f1d, Dazap1, Jsrp1, Zbtb7a, Pip5k1c, Celf5, Gm4799, Nopchap1,
Tcp11l2, Syn3, Tmpo, Gm47669, Eea1, Otogl, ENSMUSG00000111968, Glipr1, Gm40765, Cnot2, Tmbim4, Mir763, Gm38289, Mettl1, Eef1akmt3, Stat6, Rdh1, Rdh16f1, Gls2, Gm52965, Gm23182, Rab5b, ENSMUSG00000081208, Eif4enif1, Patz1,
Pik3ip1, Gm12592, Morc2a, Tug1, Ccdc117, Ppia, Ccm2, ENSMUSG00000084231, Gm11998, Cobl, Gm12053, Pnpt1, Prorsd1, ENSMUSG00000085165, Gm12107, Ccng1, ENSMUSG00000045877, Ttc1, Gm12153, ENSMUSG00000083017, Nipal4, Maml1, Rmnd5b, Ppp2ca, Vdac1,
ENSMUSG00000081098, Csf2, Rapgef6, Nlrp3, Or2b11, Med9, Med9os, Aldh3a2, Gm12276, Trim16, Myh1, ENSMUSG00000085479, Mir6406, Senp3, Tnfsf13os, Spem3, Eif5a, Zfp3, ENSMUSG00000082983, Scimp, Rpl23a-ps2, Nlrp1b, Trpv3, Gm24211, ENSMUSG00000109715,
Gm16075, Gosr1, Slc13a2, Mir193a, Ccl2, Rffl, Ggnbp2, ENSMUSG00000069785, Rnft1, Rad51c, Tex14, Akap1, Gm11541, Col1a1, Igfbp4, Ccr7, ENSMUSG00000083666, Krt16, ENSMUSG00000086163, Mir6928, Coasy, Tmub2, ENSMUSG00000045065, Arsg, Slc16a6,
Fam20a, Gm11736, Fdxr, Dnah17, Hgs, Arl16, P4hb, Cd7, Tex19.1, Mir6387, ENSMUSG00000113093, Gm49327, ENSMUSG00000113745, Rsad2, Mir6937, Slc26a4, Dus4l, Hbp1, ENSMUSG00000112865, Lrrc72, Gm47859, Gm47552, Gm24296, Nfkbia, ENSMUSG00000093300,
Foxa1, Gm24233, Trmt5, Slc38a6, Atp6v1d, Eif2s1, Zfp36l1, Ttc9, Sipa1l1, Gm3791, Rnf113a2, Ttll5, Erg28, 4732487G21Rik, Spata7, Gm47132, Gm47196, Papola, ENSMUSG00000091762, Evl, B830012L14Rik, Gm48405, Klc1, ENSMUSG00000101814, Akr1c18,
Akr1c20, H2ac13, H2bc13, ENSMUSG00000105014, H3c10, H2ac14-ps, H2bc14, Abt1, Btn1a1, Gm23340, Cmah, ENSMUSG00000084788, Gmnn, D130043K22Rik, Prl3a1, Gm47259, Gm23206, Dusp22, Irf4, ENSMUSG00000085620, Gm11383, Gm6093, Gm47916, ENSMUSG00000114732, Dsp,
ENSMUSG00000114525, Susd3, Cenpp, Secisbp2, Gm48550, Mxd3, Gm15911, Cxcl14, Spock1, Klhl3, Ptch1, Gm47387, Gm47418, Ercc6l2, Cdc14b, 1810034E14Rik, Gm47250, Uqcrb, Ramacl, ENSMUSG00000113790, ENSMUSG00000077337, Rhobtb3, Gm49223, ENSMUSG00000113631, F2rl2,
Gm48579, Gm5086, Gm35215, ENSMUSG00000114282, Pik3r1, ENSMUSG00000047643, Gm31452, Gm48533, Gm15288, Atxn7, Gm48860, ENSMUSG00000114789, Rpl31-ps3, Thrb, Gm6773, Pofut4, Ndst2, ENSMUSG00000114352, Gm56724, Arhgef3, Ldb3, Gm17173, Gm49180, ENSMUSG00000082475, Gm49004,
4930447J18Rik, Pnp2, Tox4, Rab2b, Trav6n-6, Traj39, Traj13, Traj12, Traj11, Mrpl52, Emc9, Dhrs1, Nop9, Gzmb, Fgf9, Cdadc1, ENSMUSG00000101797, Gm5802, ENSMUSG00000114571, Pbk, Gm5464, ENSMUSG00000098365, Kctd9, Cdca2, Med4,
Lcp1, Tpt1, Gm4285, Gm49009, Gm34589, 4930432J09Rik, Ttc33, ENSMUSG00000087532, Nup155, Gm10389, Rai14, 4930556M19Rik, Myo10, Mir7212, ENSMUSG00000115641, ENSMUSG00000115715, ENSMUSG00000115547, Cthrc1, Ccn3, Gm36677, Tg, ENSMUSG00000091412, Gm28069, Il2rb, Lgals2,
Nol12, Pla2g6, Rpl3, ENSMUSG00000105167, Sack1f, Aco2, Phf5a, Septin3, Pheta2, n-R5s41, A4galt, Gm46495, ENSMUSG00000089680, Kif21a, ENSMUSG00000116190, Troap, Gm34284, ENSMUSG00000116182, Pou6f1, Bin2, I730030J21Rik, Soat2, Calcoco1, Hmox2, Abcf3,
Gm15760, Psmd2, Vps8, Gm31814, A230028O05Rik, Gm32312, Gm25375, Wdr53, Fbxo45, ENSMUSG00000083903, Lmln, Fam162a, Mix23, Ccdc191, Qtrt2, Cd200r1, Btla, Zpld1, Tomm70a, 1700022E09Rik, ENSMUSG00000084746, Gm2349, Usp16, Gm46546, ENSMUSG00000116582,
Mrps6, Slc5a3, Gm49711, Dop1b, ENSMUSG00000085329, T2, Gm5491, ENSMUSG00000116940, Chd1, 9330136K24Rik, Zfp820, Prss41, ENSMUSG00000095396, Pgp, Pkd1, Mettl26, Pgap6, Dusp1, Crebrf, Syngap1, Gm50295, ENSMUSG00000087693, Cdkn1a, Rab44, Gm50016,
Btbd9, Tff1, Gm49999, Sik1, Ephx3, Zfp871, ENSMUSG00000091968, Zfp81, Tap2, Gm20496, ENSMUSG00000092415, H2-Eb1, Ddx39b, Gm22589, H2-Q10, H2-T24, ENSMUSG00000092240, Slc29a1, Gtpbp2, Lrrc73, Mdfi, Clpp, Tnfsf14, 4930583I09Rik, Rab12,
Themis3, Spdyaos, Xdh, Ltbp1, Gm26124, Heatr5b, ENSMUSG00000117415, Gm1976, Gm20939, Arhgap12, ENSMUSG00000117641, Usp14, Gm29992, Gm50097, E430002N23Rik, Gm15328, Rnf125, Ino80c, Gm25396, ENSMUSG00000092124, Sap130, Ammecr1l, Camk4, ENSMUSG00000097710, Gm24432,
Egr1, Sting1, ENSMUSG00000080529, Sra1, Hars1, Hars2, Gm29994, Hdac3, Rell2, Ndfip1, Gm22597, Gm50283, Tcof1, Camk2a, Spink13, Gm50354, Gm50353, 4930546C10Rik, Pstpip2, Gm50209, Galr1, Gm50347, Gm10524, Gm50404, Ppp6r3,
Chka, 2010003K11Rik, Brms1, Gm25432, Arl2, Gm50151, Prdx5, Trmt112, Cox8a, Gm25855, ENSMUSG00000108414, Ms4a20, Ms4a4b, Patl1, Gm50348, Cep78, C130060C02Rik, Anxa1, ENSMUSG00000114443, Gm29946, Ankrd22, Gm50257, Btaf1, Dnmbp, ENSMUSG00000117796,
Cuedc2, Taf5, Gm50339, Dclre1a, Nhlrc2, Itih2, Gm37343, Stam, Stamos, Mastl, Psd4, Dph7, Anapc2, Ssna1, Fut7, Traf2, Gm13563, Rapgef1, Pkn3, Qrfp, Dnm1, Ciz1, Gm37169, Gapvd1, Cntrl,
Gm13446, Mrrf, Rbm18, Lhx2, 1700057H21Rik, Stam2, Gm13616, ENSMUSG00000109667, Gm37747, Cybrd1, Rps13-ps8, Wipf1, Sestd1, Nckap1, Itgav, Pacsin3, Mdk, Dgkz, 4631405J19Rik, Gm10801, ENSMUSG00000083306, ENSMUSG00000076233, Platr14, Gm13913, Thbs1,
Srp14, Bmf, Disp2, Rad51, Rmdn3, Spint1, Cdan1, Mapda, Lcmt2, Pdia3, Catsper2, Ell3, Duoxa2, Duox2, Bloc1s6, Bloc1s6os, Gm14009, Gm25703, Slc4a11, Ap5s1, Gpcpd1, Gm14093, Zfp1001, Cst7, Sdcbp2,
Snph, Angpt4, Rbck1, Asxl1, 2500004C02Rik, Ggt7, Cnbd2, Rbl1, Mir7003, Gm14254, Fitm2, Wfdc11, Gm14267, Prex1, ENSMUSG00000093063, Gm20490, Helz2, Rtel1, Abhd16b, Gm8826, Armc1, Skil, Mccc1, Mccc1os, Bltp1,
Gm12532, Gm12534, Gm42751, Gm10293, Gm2447, Gpr87, Aadacl2fm3, Gm38326, Gm34240, Gm37330, Gm37685, Gm3513, Gask1b, ENSMUSG00000102191, Gm26771, Tmem154, Cd1d2, Clk2, Gm24608, Mir7669, S100a2, S100a5, S100a7a, Psmb4, Gabpb2,
Anp32e, ENSMUSG00000095701, Gm5544, ENSMUSG00000087759, ENSMUSG00000083546, Hipk1, Ptpn22, Inka2, Or11i1, Gm12500, Gnai3, Gm29736, Gm43568, Gm43765, ENSMUSG00000105550, Gar1, Sec24b, Lamtor3, Gm43689, 4930519L02Rik, ENSMUSG00000104903, Bcl10, ENSMUSG00000105797, 4930555A03Rik, Rps20,
Gm24016, Gm12920, Plekhf2, Wwp1, Faxc, ENSMUSG00000083872, Rragd, Gm12371, Aqp7, Rpp25l, Gm829, Cavin4, Rad23b, Prpf4, Cdc26, Bspry, Gm11228, Ttc39b, Adamtsl1, Gm49884, Gm12609, Patj, Pgm1, Dynlt5, 4933424M12Rik,
Gm25827, Rab3b, 8030443G20Rik, Dmap1, Ccdc30, Mfsd2a, Gm55994, Nhsl3, Gm12962, Sytl1, Sfn, Gm25270, Rps6ka1, Crybg2, Tmem50a, Nipal3, Zfp46, Tnfrsf8, Mthfr, Srm, Masp2, Kif1b, Rere, Tnfrsf9, Kcnab2,
Mib2, Tmem278, Tnfrsf4, A630072M18Rik, Gm18830, Gsap, Cdk5, Mir671, Gm50482, Gm43852, Rnf4, Sh3bp2, Rgs12, Trmt44, Gm42507, Jakmip1, ENSMUSG00000088646, Gm40304, Gm42482, Gm43627, Tmem156, ENSMUSG00000106768, Rbm47, Polr2b, Noa1,
Mob1b, Uso1, Gm42602, Gm42601, Wdfy3, ENSMUSG00000106492, Ptpn13, Sparcl1, Spp1, Zfp326, Ankle2, ENSMUSG00000104970, Gm43676, Gm43759, Gm17122, Gm43336, Pxn, 4933424N20Rik, Suds3, ENSMUSG00000093041, Tbx3, Rbm19, Plbd2, Rasal1, Gm15749,
Rph3a, Ppp1cc, Diablo, Vps33a, Ogfod2, ENSMUSG00000085433, Pitpnm2, Gm32585, Ran, Psph, Gm43187, ENSMUSG00000080473, Epo, Gnb2, ENSMUSG00000090873, Pilrb1, ENSMUSG00000106478, Pilrb2, Gm43495, ENSMUSG00000106435, Mrm2, Nudt1, Card11, Radil, Lmtk2,
Trrap, Smurf1, Zfp655, D5Ertd605e, Slc46a3, ENSMUSG00000106733, 4930505K14Rik, Slc25a13, Gm43961, Thsd7a, Cftr, Fam3c, ENSMUSG00000106873, Slc35b4, Cald1, Wdr91, Slc37a3, Dennd11, Trbv19, ENSMUSG00000104326, Trbj2-7, Trbj2-6, Gm25283, Gimap8, Osbpl3,
Tax1bp1, Gm43966, Smarcad1, Tnip3, Cd8b1, Smyd1, Ptcd3, Usp39, 2310069B03Rik, 1700003E16Rik, Wdr54, Spr, ENSMUSG00000040078, Tprkb, Nat8f1, Gm44941, Pcyox1, ENSMUSG00000093162, Nfu1, Gm45140, Gm44207, Gm45217, Ccdc174, Gm44712, Kbtbd8,
ENSMUSG00000085413, Foxp1, Gm44104, Gm44116, ENSMUSG00000107458, Tatdn2, Atp2b2, Gm44331, Raf1, Hnrnpf, Fxyd4, Gm16199, ENSMUSG00000093409, Gm44260, C1s1, Ptpn6, Gm20531, Spsb2, Gpr162, Lpar5, Ferry3, ENSMUSG00000106843, Klrc1, Gm43984, Gm44017,
ENSMUSG00000108196, Gpr19, 2810454H06Rik, Wbp11, BC049715, Arhgdib, Cmas, Etnk1, ENSMUSG00000072677, Sox5os3, Gm22792, Kmt5c, Gm24537, Zfp28, C5ar2, Tmem160, ENSMUSG00000108807, Polr1g, Ppp1r13l, Pou2f2, Cyp2s1, Gm46015, Coq8b, Ltbp4, Sertad3,
Fbl, ENSMUSG00000109015, Mrps12, Sars2, 2200002D01Rik, Zbtb32, Gapdhs, Lsr, Fam187b, Gm15517, Gm44646, Atf5, ENSMUSG00000074141, Nup62, Akt1s1, Tbc1d17, Mir707, ENSMUSG00000109198, Slc6a21, ENSMUSG00000110357, Tmem86a, Gm45474, Gm45001, Gm9357, Herc2,
Gm34121, Klf13, 4833412C05Rik, Arrdc4, ENSMUSG00000109021, Gm7580, Gm26729, Polg, ENSMUSG00000108599, Ap3s2, ENSMUSG00000097699, Unc45a, Blm, Cpeb1, Ctsc, Hikeshi, Picalm, 2310010J17Rik, Gm22226, Gm44590, Myo7a, Tsku, Gm44934, Gm33882, Snord15b,
Slco2b1, Mir3102, Stard10, Or52b4, Trim5, Trim30c, Trim30d, Gm45885, Rrp8, Syt17, Sgf29, 2510046G10Rik, Mylpf, Tbc1d10b, Zfp747, Zfp668, Bckdk, Tacc2, Nps, Or12j3, Zfp941, Ifitm10, Syt8, Gm44930, Lrrc8e,
Gm45042, Kbtbd11, Xkr5, Plat, 5430421F17Rik, Plpbp, ENSMUSG00000091154, Leprotl1, Vps37a, Cnot7, ENSMUSG00000084954, Sap30, Gm16179, Lsm4, Gm3336, Il12rb1, Myo9b, Haus8, Nr2f6, ENSMUSG00000084610, Gm18924, Gm45735, Ap1m1, Large1, Inpp4b,
Adgrl1, Tnpo2, Dhps, Itfg1, Phkb, Cyld, Nlrc5, Kifc3, Slc38a7, Enkd1, 4933405L10Rik, Gm45752, Nfat5, Txnl4b, Vac14, Gm22193, Ddx19a, Cmc2, Cenpn, ENSMUSG00000097773, Gm20681, Chmp1a, Spata33, Fam89a, Gm26759,
Mir21c, Casp1, Casp4, Mmp12, Mmp1b, Phxr4, Gm47321, Gm47319, 1700012B09Rik, Gm25791, ENSMUSG00000106649, Gm22620, Gm24357, Gm23455, Gm48142, Slc36a4, Fbxl12os, Gm48069, Shfl, Acp5, Gm39317, Fli1, Srpra, Foxred1, Siae,
Spa17, Or8g36, Gm48611, 1700063D05Rik, Mir100hg, Mpzl3, Gm48840, Jaml, 4931429L15Rik, Bco2, Il18, Pou2af1, Gm47957, Commd4, Cyp1a1, Arid3b, Pml, Celf6, Gm49334, ENSMUSG00000088743, ENSMUSG00000111232, Gm36033, Lctl, ENSMUSG00000095738, BC050972,
Rab8b, Aqp9, Lysmd2, Gm47824, Gsta1, Gsta13, Gm10635, Me1, A330041J22Rik, Cyb5r4, Mthfs, Slc9a9, C78334, Rasa2, 4930422M22Rik, Gm28087, Dnajc13, Ppm1m, Rassf1, Inka1, 4921523L03Rik, Scap, Fam240a, Ccr4, Cmtm6,
ENSMUSG00000111398, Gm31410, Entpd3, Gm34425, Nktr, Snrk, Ccr1, Mir500, Syp, Syn1, Rpl39, Fam50a, Gab3, Prkx, Klhl15, Ar, Gm6184, ENSMUSG00000082729, Gm9050, ENSMUSG00000099287, Gm14857, Nxf7, ENSMUSG00000083379, Rbbp7, Pir,
Rab9, Tlr7, ENSMUSG00000101059, Snord87, Snhg6, Gm36947, Mir206, Lincmd1, Il17a, Il17f, Zfp451, Fam168b, Uggt1, Neurl3, Kansl3, Sema4c, Actr1b, Gm37506, Mgat4a, Gm16894, Gm37347, AI597479, Tgfbrap1, ENSMUSG00000099576, ENSMUSG00000090243,
Gm38211, Gm28151, Gm37393, Gm17767, Gm28323, Gls, Gm16107, ENSMUSG00000099450, Gm28779, Dnah7a, Ccdc150, ENSMUSG00000061863, ENSMUSG00000089822, Flacc1, Sumo1, Platr12, Idh1, Acadl, Gm28497, Gm28818, ENSMUSG00000094050, ENSMUSG00000093956, Catip, Cyp27a1, Cryba2,
Zfand2b, Stk11ip, Gm19027, Rhbdd1, Agfg1, ENSMUSG00000093782, Pid1, Ugt1a6b, Gm15374, Gm38130, Per2, Capn10, ENSMUSG00000054006, Kdsr, Serpinb2, Gm26080, Tmem37, En1, Ccdc93, Gm37772, Lct, Yod1, Il24, Ctse, Gm29105,
Gm38140, Klhl12, Gm37935, Ascl5, ENSMUSG00000099337, ENSMUSG00000104509, Gm37632, Nek7, ENSMUSG00000085361, Gm7266, Ska2l-ps, ENSMUSG00000102095, Shcbp1l, Rgs8, Tor1aip1, Tor1aip2, Cop1, Gm37529, Prdx6, Mir199a-2, Dnm3os, Vamp4, ENSMUSG00000092188, Slc19a2, Gm20743,
Xcl1, Adcy10, Mpzl1, Aldh9a1, Ddr2, Fcgr2b, ENSMUSG00000091993, Slamf6, Pea15a, Ifi211, Ifi205, Gm37306, Desi2, Cox20, ENSMUSG00000086350, Kif26b, Psen2, ENSMUSG00000055676, Parp1, Fbxo28, Mtarc2, Gm38268, Gm37095, Ppp2r5a, ENSMUSG00000100872,
Gm37942, Gm32250, Esr1, Gm24726, Gm48843, ENSMUSG00000091367, Ccdc28a, ENSMUSG00000096977, Gm48546, Il20ra, Map7, ENSMUSG00000111447, Mir6905, Gm9767, Gm47834, ENSMUSG00000090708, 5730435O14Rik, Snx3, ENSMUSG00000111171, Cd24a, 1700027J07Rik, Gm35028, Gm48065, Gm47504, Gm49339,
Lilrb4b, Nepn, ENSMUSG00000112332, Tbc1d32, Serinc1, Gcc2, Lims1, ENSMUSG00000055958, Micu1, ENSMUSG00000094824, ENSMUSG00000077090, Gm36750, Lrrc20, D830039M14Rik, Vps26a, Ank3, ENSMUSG00000052426, Pttg1ip, Krtap12-21, Cfap410, Agpat3, Pdxk, Plpp2, Tmem259, Apc2,
ENSMUSG00000084658, Diras1, Gm16099, Map2k2, Pias4, ENSMUSG00000090230, Gm47561, ENSMUSG00000112326, Gm15990, Gm19989, Pmch, Washc3, Gm4800, Nedd1, Gm17745, Lta4h, ENSMUSG00000112439, Gm33377, ENSMUSG00000094523, Gm6859, ENSMUSG00000111981, ENSMUSG00000088553, ENSMUSG00000089934, Gm26579, Rap1b,
Gm38141, Lemd3, Gns, Gm35696, Kics2, Gm48878, Sros1, Gm36208, Gm47839, Cdk4, R3hdm2, Gm48815, Limk2, Pla2g3, Osm, Nf2, ENSMUSG00000083022, Gm11987, Grb10, Eldr, Fbxo48, Gm12050, Gm20456, Fancl, ENSMUSG00000087474,
Kcnip1, ENSMUSG00000064577, Gm12135, Adra1b, Ublcp1, ENSMUSG00000092889, Lsm11, Adam19, Timd2, 9930111J21Rik1, Ifi47, Zfp62, Or2y1, Or2y13, Tbc1d9b, Gm12200, Sec24a, Tcf7, LOC118567943, Aff4, Slc22a4, Hint1, Slc36a2, ENSMUSG00000065806, Or2t45,
Btnl10, Or2w25, Flcn, ENSMUSG00000087249, Rasd1, ENSMUSG00000098349, Shmt1, Tnfrsf13b, Ubb, ENSMUSG00000085762, Gm12304, Pik3r6, Ctc1, 9130213A22Rik, Tnfsf13, Plscr3, Pelp1, Pld2, ENSMUSG00000072768, Slc25a11, Rnf167, C1qbp, Nlrp1a, Ube2g1, ENSMUSG00000089224,
Rpa1, Smyd4, Crk, Dbil5, Gemin4, Glod4, Mrm3, Nek8, Mir7653, Pigs, Nf1, Suz12, C030013C21Rik, ENSMUSG00000109297, Gm17268, Slfn3, Snord7, Ap2b1, Taf15, Appbp2, Appbp2os, Dynll2, Kat7, Gm11520, Gm22423,
Hoxb4, Tbkbp1, Mrpl45, Arhgap23, Cwc25, ENSMUSG00000098827, Ppp1r1b, Zpbp2, Gsdma, Csf3, Gm11939, Gm52966, Gast, Atp6v0a1, ENSMUSG00000065251, ENSMUSG00000065944, Grn, Gm11661, Gm22000, Tcam1, Prr29, Ern1, Nol11, ENSMUSG00000081360, Axin2,
Gm15642, Map2k6, ENSMUSG00000020624, Sstr2, ENSMUSG00000085651, Slc25a19, Tmem94, Fbf1, Snord1a, Snord1b, Gm16045, Tnrc6c, Tmc8, Gm11747, Actg1, ENSMUSG00000093264, Mir6935, Tex19.2, Wdr45b, Fn3k, Rab10os, Gm26520, Efr3b, Adcy3, Gm48210,
ENSMUSG00000111916, ENSMUSG00000084597, Atad2b, Gm36372, Cimip5, ENSMUSG00000113669, ENSMUSG00000092653, Tmem18, Cog5, Gm25913, Gm24922, Polr1f, ENSMUSG00000052376, Arl4a, Lsmem1, Gm17056, Dnajb9, Mir5627, Prorp, Pax9, Gm47869, Pole2, Gm47545, ENSMUSG00000095776, Actr10,
Daam1, Wdr89, Plekhg3, Mir5135, Fntb, Ccdc196, Tmem229b, 9430078K24Rik, Gm8358, Psen1, Acot6, Fam161b, Coq6, Nek9, Gm47817, Foxn3, 1700064M15Rik, Psmc1, Gpr68, Ndufb1, Gm37019, Gm47042, Ddx24, ENSMUSG00000093356, Glrx5,
ENSMUSG00000088789, ENSMUSG00000113722, Gm47672, Gm16084, Gm47187, Tecpr2, Gm48630, Gm48632, Mir203, Clba1, Gpr132, ENSMUSG00000113830, Btbd6, Crip1, Ighv9-4, Ighv8-4, Ighv8-7, Cdca7l, ENSMUSG00000114030, Net1, Akr1c14, Gm47925, Gm47514, Pitrm1, Gtpbp4,
Gm48888, B3galnt2, Psma2, Mrpl32, ENSMUSG00000113290, Gm18131, ENSMUSG00000105238, ENSMUSG00000085331, Zfp184, Gm11280, Prss16, Gm11292, Gm11338, H1f2, Scgn, Mboat1, Gmds, ENSMUSG00000113965, Gm11384, Serpinb9d, Serpinb9f, Serpinb9g, Nqo2, ENSMUSG00000088573, Gm47150,
Prpf4b, ENSMUSG00000113170, Cdyl, Gm47711, Rreb1, Riok1, Edn1, Gfod1, Gm47683, Nup153, Gm26651, ENSMUSG00000113399, Rnf44, Prelid1, Caml, Il9, Spata31d1e, ENSMUSG00000114663, ENSMUSG00000113257, Gm47587, Gm47603, Gm47588, Gm47417, Slc71a2, ENSMUSG00000113909,
Slc12a7, Rfesd, ENSMUSG00000114366, Mef2c, Edil3, Msh3, Dhfr, Homer1, Arsb, Gm47210, Gm48580, Gcnt4, Hexb, Gm48070, 2310005E17Rik, ENSMUSG00000092116, Fcho2, Gm18134, ENSMUSG00000097828, Ocln, Marveld2, Kif2a, Smim15, Depdc1b, ENSMUSG00000090358,
Mir1904, Gm3226, Plpp1, Mtrex, Dhx29, Gm47464, A430090L17Rik, Mocs2, Gm47776, Pelo, Gm10734, Rpp14, Pdhb, Slc4a7, Top2b, Nudt13, Usp54, ENSMUSG00000114922, Appl1, Il17rb, Chdh, Gm49309, Galnt15, Wdfy4, Gm49029,
Ccser2, Gm37257, Gm15562, Naa30, Ttc5, Tep1, Gm26782, Gm37504, Trav14d-3-dv8, Traj24, Traj23, Traj21, Traj20, Traj19, Traj7, Traj6, Traj1, Or6e1, Mir686, Cebpe, Thtpa, Ap1g2, Dcaf11, ENSMUSG00000053588, Gmpr2,
Nedd8, Ripk3, ENSMUSG00000114820, Mphosph8, Btf3-ps18, 2410022M11Rik, Cryl1, Eef1akmt1, 1700039M10Rik, Kcnrg, Gm37820, ENSMUSG00000084465, ENSMUSG00000057913, Mir6539, Nudt18, Gm16409, Gm49200, Gm25517, Gm48959, Mtrf1, Sugt1, Gm41230, Gm17066, Ndfip2, Gm49033,
Rap2a, Gm9395, Gpr18, Gpr183, Osmr, Il7r, Gm17044, Zfr, Golph3, 1810049J17Rik, Retreg1, Gm6330, Mir7117, Dap, Gm49214, ENSMUSG00000088062, Gm49088, Rida, Pop1, Osr2, Fbxo43, Gm34093, Gm45924, Rims2, ENSMUSG00000115230,
Gm49439, Pkhd1l1, Trps1, Derl1, Zhx1, Gm29394, Gm24041, Gm7086, Myc, ENSMUSG00000099958, Gm28113, Tigd5, Ccdc166, Sack1h, ENSMUSG00000115946, Mir3079, Adck5, Slc39a4, Kifc2, Zftraf1, Lrrc14, Recql4, Apol6, Apol9b, Foxred2,
Gm49490, Cyth4, Eif3l, Tmem184b, Pdgfb, Gm23220, Gm49553, Tnrc6b, Sgsm3, ENSMUSG00000116157, Gtse1, Celsr1, Cerk, ENSMUSG00000086424, Hdac10, Chkb, ENSMUSG00000079242, Gm44502, 4833422M21Rik, ENSMUSG00000095638, Zfp641, Wnt10b, Ddn, Prkag1, Smarcd1,
Gm17349, ENSMUSG00000115938, Gm49475, Tmt1a, Gm27209, Gm49492, Dazap2, ENSMUSG00000097093, Slc4a8, Krt6b, ENSMUSG00000105236, Pde1b, Dnaja3, Carhsp1, Litafd, Clec16a, Gm26822, ENSMUSG00000085732, Gm9961, Parn, Ube2l3, Lztr1, Ess2, Comt, Txnrd2,
Gnb1l, Rtl10, B3gnt5, Liph, Fetub, Gm6630, ENSMUSG00000084439, Gm4521, Xxylt1, Gm24879, Nrros, Tm4sf19, Tfrc, Heg1, Muc13, ENSMUSG00000116840, Gm10092, Cstdc4, Csta2, ENSMUSG00000116816, ENSMUSG00000116945, Gm49662, Hcls1, Fbxo40, Lrrc58,
Gm49739, Usf3, ENSMUSG00000062284, BC016579, Nectin3, ENSMUSG00000095977, Gm9584, Gm49680, Gm25038, Gm32624, Tiam1, Gm7860, 1810053B23Rik, Gm31641, ENSMUSG00000098733, Mir6964, ENSMUSG00000068120, Gm26595, Serac1, Gtf2h5, ENSMUSG00000076038, Gm24794, ENSMUSG00000117061, Gm5165, Gm50433,
Cldn9, 9530082P21Rik, Eci1, Traf7, Snord60, Rab26os, Msln, Rgs11, Fam234a, Cuta, Gm10505, Snrpc, ENSMUSG00000117007, Mtch1, Gm50244, Pdxk-ps, Akap8l, Gm50051, Marchf2, ENSMUSG00000092512, AA388235, Tsbp1, ENSMUSG00000082103, Btnl7-ps, Tnxb,
Snord52, Vars1, Ddah2, Ncr3-ps, H2-D1, H2-Q4, ENSMUSG00000079505, Trim26, ENSMUSG00000092556, Cenpq, Mmut, AI661453, Cimip3, Trem3, Trem2, Zfp119a, Zfp119b, Mir6977, Gm46575, Tmem232, Zbtb14, ENSMUSG00000117069, Gm49902, Gm16519, Gm49910,
Lpin2, Emilin2, ENSMUSG00000117637, E330032C10Rik, Gm31645, Vit, Strn, Cebpz, Ndufaf7, ENSMUSG00000117394, Galm, ENSMUSG00000117375, Eml4, ENSMUSG00000117361, ENSMUSG00000092549, Gm49992, 2700099C18Rik, ENSMUSG00000073647, Gm7400, Zeb1, ENSMUSG00000063087, ENSMUSG00000103138, Gm34804, ENSMUSG00000117359, Cetn1,
Cabyr, Osbpl1a, Garem1, ENSMUSG00000086287, Slc39a6, Proc, Gm5969, Map3k2, Paip2, Gm50163, Slc23a1, Pura, Gm50199, Fchsd1, Gm5820, Gm15336, ENSMUSG00000085289, Gm50397, Yipf5, Pou4f3, ENSMUSG00000117902, ENSMUSG00000088804, ENSMUSG00000117429, Lox, Cep120,
Gramd2b, Ndst1, Csf1r, ENSMUSG00000118163, Gm46618, Sec11c, Spire1, ENSMUSG00000110211, Gm45879, Elac1, Gm18978, Adnp2, Zfp407, Gm50386, Tmx3, Tmem134, Tbc1d10c, Gm50230, Pcx, Rbm14, Gm21992, Ap5b1, Kat5, Malat1, ENSMUSG00000098543,
Neat1, ENSMUSG00000098974, ENSMUSG00000098986, Cdca5, Zfpl1, Sac3d1, Stip1, Gm17227, Nxf1, Mta2, ENSMUSG00000114220, Ahnak, Fth1, Prpf19, Zp1, Ccdc86, Ms4a12, ENSMUSG00000117711, Gm50276, Gcnt1, Gm16216, Gm35438, Rcl1, Pdcd1lg2, Prkg1,
Papss2, Mir3970, Lipn, Gm50239, ENSMUSG00000076300, Fgfbp3, ENSMUSG00000089397, Exoc6, Cyp26a1, Dntt, Nolc1, Gm19557, 4833407H14Rik, Gm16298, Zdhhc6, Vti1a, Tcf7l2, Habp2, Rab11fip2, ENSMUSG00000091378, Csf2ra, Gm13183, Mir669h, Mir669i, ENSMUSG00000080686,
Rbm17, Gm17490, Mindy3, ENSMUSG00000099246, Mir511, Skida1, Commd3, 4930447M23Rik, Gm13346, ENSMUSG00000082307, Arrdc1, Pnpla7, Mrpl41, Gm24875, Cysrt1, Snora17, Rexo4, Brd3, Gm13393, Tbc1d13, Gpr107, D330023K18Rik, Ass1, Gm13442, Nup214,
Ak1, Ttc16, Ptrh1, Gm44063, Gm13473, Gm16523, Gm13522, ENSMUSG00000084938, 4930555B11Rik, Gm13618, Klhl41, Erich2, Erich2os, Tlk1, Chrna1, ENSMUSG00000082152, Itga4, Gm22606, Fnbp4, Mtch2, Kbtbd4, Ndufs3, Psmc3, Harbi1, Cd82,
Gm10804, Ttc17, Iftap, Trim44, Elf5, ENSMUSG00000076234, Gm13875, ENSMUSG00000083425, ENSMUSG00000077705, Fmn1, ENSMUSG00000085448, ENSMUSG00000087106, Gm13973, Gm13982, 4930412B13Rik, Gm36979, Gm28042, Jmjd7, Capn3, Map1a, Serf2, Trim69, Sord, Spata5l1, Slc30a4,
Ctxn2, ENSMUSG00000089480, Ap4e1, Astl, Gm52974, Mrps5, Zfp661, Acoxl, Gm14029, Slc20a1, Gm56350, ENSMUSG00000086637, ENSMUSG00000082044, ENSMUSG00000086831, Gm14282, Shld1, Ankef1, ENSMUSG00000085504, Gm14062, Banf2, Sec23b, Gm11759, Tmem74b, 4930556L07Rik, Scrt2,
Gm14216, 2310005A03Rik, Gss, ENSMUSG00000085010, Procr, 6430550D23Rik, Sla2, ENSMUSG00000084113, Ppp1r16b, Sack1d, Sgk2, Ncoa5, Gm17096, Gm11475, ENSMUSG00000087684, Cass4, Rtf2, LOC118568483, Rbm38, Stx16, ENSMUSG00000082641, Prelid3b, Mtg2, Mrps28, Zbtb10,
ENSMUSG00000088004, Fabp4, Mtfr1, Tbl1xr1, Nceh1, Bbs7, Il2, ENSMUSG00000094007, Gm5148, Gm20755, Gm42920, Jade1, ENSMUSG00000103843, ENSMUSG00000104166, Mgst2, ENSMUSG00000065070, Gm30173, Tm4sf4, Gm38288, Aadacl2, Dhx36, Lekr1, Gm22073, Gm37256, Rapgef2,
6430573P05Rik, Gm26984, Gm23025, Etv3l, Prcc, Iqgap3, Cct3, Tsacc, Glmp, Dpm3, Adar, Hax1, Gm19710, Sprr2k, Gm43774, ENSMUSG00000087660, H2ac21, Gm15444, ENSMUSG00000106431, H3c14, H4c14, Gm38227, Ankrd34a, Ankrd35, Vtcn1,
Slc22a15, A230001M10Rik, Nras, Dennd2c, Gm25199, Syt6, Gm42699, Gm42702, Gm29560, St7l, Capza1, 2010016I18Rik, Kcna2, Atxn7l2, Slc25a24, Gm19391, Rnpc3, Gm9889, Vcam1, ENSMUSG00000093054, Alg14, Myoz2, Sec24d, Gm22713, Snora24,
ENSMUSG00000104960, Gm43652, ENSMUSG00000104579, Lef1, Gm43192, Slc39a8, ENSMUSG00000106439, ENSMUSG00000105427, Adh4, Gbp7, ENSMUSG00000105671, Ccn1, Dnai3, ENSMUSG00000084343, Zzz3, Zranb2, ENSMUSG00000105834, Cdh17, Nbn, Rmdn1, Aco1, Smu1, Gm24837, Fam219a, Dnai1,
Stoml2, Sit1, ENSMUSG00000102880, Stra6l, Tdrd7, Gm12434, Abca1, ENSMUSG00000087614, Ctnnal1, Lpar1, Gm12593, Ptbp3, ENSMUSG00000046145, Mup6, Rgs3, Tlr4, Gm12421, Focad, Hacd4, Mir31, Gm12608, ENSMUSG00000098669, Gm12635, Gm12708, Itgb3bp,
Gm24468, Gm12798, Slc35d1, Oma1, ENSMUSG00000083780, Gm37253, Cimap2, Lrp8, Lrp8os3, Slc1a7, Mir761, Spata6, Stil, Mknk1, Faah, Eif2b3, 9530034E10Rik, Elovl1, Ppih, Smap2, ENSMUSG00000082891, Cap1, Hpcal4, ENSMUSG00000087307, Gm12946,
Mnmip1, Adprs, Zmym1, Tmem35b, Rnf19b, 1700086P04Rik, Iqcc, Epb41, ENSMUSG00000070717, Sesn2, Sh3bgrl3, Cep85, Mtfr1l, Ldlrap1, Syf2, Hmgcl, Lypla2, Eloa, ENSMUSG00000089199, Hp1bp3, ENSMUSG00000078519, Mul1, Ubr4, ENSMUSG00000085395, ENSMUSG00000093180,
Gm13062, Pramel12, ENSMUSG00000028590, Clcn6, Mtor, Exosc10, Gm15969, H6pd, Atad3a, Atad3aos, Vwa1, Ints11, Cptp, Ttll10, Isg15, Sema3a, ENSMUSG00000089244, Sema3c, Ptpn12, Gm43215, Klhl7, Atg9b, Tmub1, ENSMUSG00000105858, Gm19088,
Lmbr1, ENSMUSG00000097561, Gm4961, Emilin1, Pisd, Uvssa, Fam53a, ENSMUSG00000097271, Tmem129, Gm43457, Mir3097, Crmp1, Drd5, Gm7854, Gm43183, Gm42981, Ncapg, 1600023N17Rik, Pcdh7, 4932441J04Rik, Gm43769, Gm43323, 1700126H18Rik, Gm42466, Txk,
Sgcb, Gm43799, 1700019F05Rik, Lnx1, Gm42575, Rest, Csn3, Rufy3, Slc4a4, Cox18, Odaph, ENSMUSG00000060183, Gm2673, Shroom3, Sowahb, Gm33370, Gm33100, ENSMUSG00000089809, 5430416N02Rik, ENSMUSG00000098711, ENSMUSG00000098793, Gm42690, Cops4, ENSMUSG00000087786, Gm36793,
ENSMUSG00000105097, 9430085M18Rik, Gm42793, ENSMUSG00000106438, Btbd8, Snord21, ENSMUSG00000106028, Tfip11, Srrd, Hps4, ENSMUSG00000085713, Mlec, Coq5, ENSMUSG00000086849, Srrm4, Gm43637, 4930413E15Rik, Adam1b, ENSMUSG00000104999, Acad12, Myl2, Gm22965, Gm15747, Gm42907, Il31,
ENSMUSG00000105875, Snrnp35, Atp6v0a2, Sumf2, Tpst1, Lat2, Srrm3, Fis1, Slc12a9, Prkar1b, Snx8, Amz1, Mir7039, Zkscan14, Mir7k, ENSMUSG00000107098, Gm15406, ENSMUSG00000106674, 4930500F04Rik, Gm43597, 4930528H21Rik, Pon2, Tac1, Cav1, Cped1,
Snd1, Zc3hc1, Tmem209, Ssmem1, Bpgm, Gm14547, Slc23a4, ENSMUSG00000080242, Trbv2, Trbv3, Trbv12-2, ENSMUSG00000076477, Trbd1, 2010310C07Rik, Or10ac1, Rny1, Lrrc61, ENSMUSG00000108117, Tra2a, ENSMUSG00000107488, ENSMUSG00000108145, Cpvl, Itprid1, Lancl2, Vmn1r39,
Il23r, Igkj5, Rpia, Rnf103, Rnf181, Gm44435, ENSMUSG00000108780, Tet3, Vax2os, ENSMUSG00000098591, ENSMUSG00000099263, Tex261, Zfp638, Gm33024, ENSMUSG00000072950, Aak1, 2610306M01Rik, Arhgap25, Gm44198, ENSMUSG00000108120, Kbtbd12, Gm44204, Txnrd3, Vmn1r-ps26, Vmn1r49,
Gm44105, 4930590J08Rik, Gm7812, Gm26175, Tmf1, Srgap3, Gm44081, Cidec, Gm44199, Gm43912, ENSMUSG00000089134, Tmcc1, ENSMUSG00000092625, ENSMUSG00000118520, Ninj2, Gm20692, Rimklb, Grcc10, Rnu7, Cd4, Cops7a, Pianp, Chd4, Mir7045, Mrpl51,
Ncapd2, Rad51ap1, Ccnd2, Cracr2a, Rhno1, Gm44371, Itfg2, BC064078, Klrb1f, Gm47861, Clec12a, Klre1, Klrc3, Klrc2, Gm43982, ENSMUSG00000108263, Gm36582, ENSMUSG00000082691, Gm44069, ENSMUSG00000107839, Gm15720, Klhl42, Gm15767, Etfbkmt, Lair1,
Il11, Rpl28, Zim1, Clcn4, Mir5620, Nop53, ENSMUSG00000093249, Dact3, 9330104G04Rik, Ppp5c, Six5, Zfp235, Zfp93, Shkbp1, ENSMUSG00000082016, Hipk4, Ttc9b, Map3k10, Ggn, Dmkn, Uba2, Gpi1, Dpy19l3, Ccne1, Zfp619,
Etfb, Etfbl, Siglecl2, Klk10, Flt3l, Uevld, Htatip2, Gm45235, Gas2, Gm44936, ENSMUSG00000095292, Gm44718, E030018B13Rik, Gm44755, Synm, Pgpep1l, Gm44808, Mctp2, Gm5335, Rgma, A730056A06Rik, Gm44738, Gm44835, Fanci, Gm44951,
Sema4b, Man2a2, Zscan2, Gm44917, Gm39043, AI314278, Tmem126b, ENSMUSG00000054061, Usp35, Kctd21, Alg8, Capn5, Acer3, ENSMUSG00000109149, Arrb1, Neu3, Xrra1, Spcs2, P4ha3, Mrpl48, P2ry6, Mir139, Lrrc51, Numa1, Pgap2,
Gm8556, ENSMUSG00000109906, Or52b3, Or51r1, Gm22372, Eif3f, Zfp143, ENSMUSG00000073867, 1600010M07Rik, Ampd3, Mical2, Btbd10, Gm44777, Gm45155, Sdr42e2, Eef2k, ENSMUSG00000053081, Usp31, Gm29759, Kdm8, Xpo6, Mir7058, Atxn2l, ENSMUSG00000108357, Gm21984

Transcription factor: Fosl2 (fos-like antigen 2)
